Organism: Rattus norvegicus
Source: Wikipathways, Enrichment Map gene sets

Genes (9):
- Map2k1 (mitogen activated protein kinase kinase 1)
- Mapk1 (mitogen activated protein kinase 1)
- Serpine1 (serpin family E member 1)
- Bdnf (brain-derived neurotrophic factor)
- Plg (plasminogen)
- Raf1 (Raf-1 proto-oncogene, serine/threonine kinase)
- Ngfr (nerve growth factor receptor)
- Ntrk2 (neurotrophic receptor tyrosine kinase 2)
- Plat (plasminogen activator, tissue type)

Pathway: Brain derived neurotrophic factor
Identifier: WP2148
